# TRAF2-GSTP1 complex

Organism: Sus scrofa
Source: Gene Ontology annotations
Aspect: cellular component
Evidence codes: IEA electronic annotation

A protein complex comprising tumor necrosis factor (TNF) receptor-associated factor 2 (TRAF2) and glutathione S-transferase pi 1 (GSTP1). This complex is thought to disrupt the TNF signaling cascade, thus down-regulating inflammatory responses.

Genes annotated directly (1):
- TRAF2 (TNF receptor associated factor 2): part of, IEA

Identifier: GO:0097057
Parent terms: is a protein-containing complex
